epiretinal membrane
Homo sapiens, Harmonizome dataset HPO Gene-Disease Associations

An epiretinal membrane is a thin sheet of fibrous tissue that can develop on the surface of the macular area of the retina and cause a disturbance in vision. An epiretinal membrane area can develop on the thin macular area of the retin. An epiretinal membrane is also sometimes called a macular pucker, premacular fibrosis, surface wrinkling retinopathy or cellophane maculopathy. (Human Phenotype Ontology, HP_0100014)

Link: http://compbio.charite.de/hpoweb/showterm?id=HP:0100014
Set type: phenotype
Association: gene-phenotype associations by mapping disease genes to disease phenotypes
Measurement: association by data aggregation

Genes (1):
- NF2 (NF2, moesin-ezrin-radixin like (MERLIN) tumor suppressor)
